Organism: Homo sapiens
Source: Enrichr library Rummagene kinases
Set type: gene sets mined from supplementary tables of open-access papers
Resource: https://rummagene.com/

Genes (136):
ABCG2 ABHD14A ADGRL1 AKAP1 ALDH1B1 ANO1 ARHGEF16 ART3 ARTN ATM B3GALNT1 B4GALT1 B4GALT6 BRCA1 BRCA2 CAVIN2 CCDC134 CCK CCNE2 CDC25C CDH4 CDT1 CENPI CFHR1 CFHR2
CIDEB COL4A6 CPVL DEPDC1 DHRS2 DLK2 ERCC6L ETS1 FAR2 FBXL15 FBXL18 GAL GINS4 GLDC GNAL GRK6 GTSE1 H4C1 H4C11 H4C12 H4C13 H4C14 H4C15 H4C16 H4C2
H4C3 H4C4 H4C5 H4C6 H4C8 H4C9 HLA-DQB1 HLA-DQB2 HLA-DRB1 HLA-DRB3 HLA-DRB4 HLA-DRB5 HNRNPH3 HOXA7 HSD17B1 HSDL2 HSF2 HSF2BP IGFLR1 IL12RB2 KIF14 KITLG KLF6 LPAR2 LTBP3
MANEA MCM10 MED13L MKI67 MR1 MXD4 NCAPD3 NCAPH NF2 NPHP4 NR1H2 NRG1 NUBP2 NUDT18 NUP62CL OGFR OIP5 PARPBP PATZ1 PAXIP1 PCDH7 PDCD1LG2 PDGFB PHTF2 PLK4
PML PTER PTPRO RASSF9 RRAD SAMD4A SELPLG SENP3 SERINC3 SERPINB10 SHMT1 SKA1 SLC35C1 SLC35D1 SLC44A4 SLC7A11 SLC7A8 SOCS1 SOCS6 SP100 SPEG STAT2 STX11 SYBU SYNJ2
TAF9B TCF7L2 TIMM50 TMEM97 TRIM17 TROAP TSPAN15 TUBGCP3 TYMP XK ZNF551

Gene list: PMC3938679-pone.0090284.s007.pdf-4-PKMYT1 PKMYT1
Study: PMC3938679
